TGIF2LX (TGFB induced factor homeobox 2 like X-linked)
Homo sapiens, ChEA3 tissue library, adipose

Content: genes co-expressed with the factor in samples of this tissue

Co-expressed genes (300):
TRMT112P4 AC018865.11 PRAMEF26 RP11-1325J9.1 RP11-536C10.2 IGKV2-23 RP11-293G6__B.8 RP3-377O6.2 RP11-467I20.5 RP11-10A14.8 MRPL50P4 OR4A43P RP11-559N14.6 RP11-536C10.17 RP11-350G8.4 RPL37P21 USP9YP12 USP9YP27 FTH1P9 SURF6P1 AC003958.1 KRT41P AC005176.1 CTC-457E21.7 RP11-143E21.1
BNIP3P31 RP11-168J5.2 RP11-379J13.1 RPS17P17 RP11-758M4.3 H2ACP1 FAM197Y1P OR1M4P RP11-82O2.2 C2orf69P4 NENFP3 RP13-577H12.3 RP11-174C7.1 RBMY1KP RP11-643N23.1 RP11-75N20.2 OOSP1P1 RP11-196D18.2 RP11-45H22.2 AARS1P1 ABC8-43014700C16.1 AC005042.1 AC006335.10 AC006499.9 AC007322.3
AC007322.5 AC007742.3 AC008622.1 AC009121.1 LINC03052 AC010086.5 AC010141.8 AC010154.2 AC010518.3 AC011380.1 AC012363.1 AC016734.1 AC017019.1 AC018902.1 AC022210.1 AC026449.1 AC055866.1 AC063956.1 AC063956.2 AC069157.1 AC069499.1 AC073130.2 AC087651.1 AC091304.1 AC097463.2
AC098784.1 AC104581.1 AC105009.1 AC126407.1 AC127391.3 AF196972.10 AL049872.1 AL133475.1 AL135842.1 AL138751.1 AL158839.1 AL162426.1 AL356135.1 AP000350.7 AP001506.1 AP001888.1 BTG4P1 CDY12P CDY13P CDY15P CDY19P CDY8P CH17-184J24.2 CH17-184J24.3 CH17-184J24.4
CH17-184J24.5 CH17-220P3.1 CH17-220P3.2 CH17-220P3.3 CH17-223I5.1 CH17-223I5.7 CLUHP2 COX6CP8 CR759815.1 CR847794.1 CT476828.1 CT476828.10 CT476828.12 CT476828.13 CT476828.14 CT476828.15 CT476828.16 CT476828.17 CT476828.18 CT476828.19 CT476828.2 CT476828.23 CT476828.24 CT476828.25 CT476828.3
CT476828.4 CT476828.6 CT476828.7 CT476828.8 CT476828.9 CT47A10 CT47A2 CT47A3 CT47A4 CT47A5 CT47A6 CT47A8 CT47A9 CTA-125H2.3 CTD-2031P19.4 CTD-2057D4.2 CTD-2194M22.1 CTD-2230M5.1 CTD-2526A2.6 CTD-3216D2.4 CU104787.1 DASS-23B5.2 DAZ3 DEFB105B DEFB106B
DEFB113 DEFB117 DNAJC19P3 DNM1P30 DUX4L10 DUX4L11 DUX4L12 DUX4L14 DUX4L15 DUX4L21 DBET FABP5P13 FCF1P9 GNG5P1 GS1-309P15.3 GU182338.2 GU182343.7 GU182353.5 GU182354.3 GU182354.5 GU182355.5 GU182358.3 GU182360.3 HLA-N HSFY6P
HSFY7P HSFY8P IGHD1-1 IGHD1-14 IGHD1-20 IGHD1-26 IGHD1-7 IGHD1OR15-1A IGHD1OR15-1B IGHD2-21 IGHD2OR15-2A IGHD2OR15-2B IGHD3-16 IGHD3-22 IGHD4-11 IGHD4-17 IGHD4-23 IGHD4-4 IGHD4OR15-4A IGHD4OR15-4B IGHD5-12 IGHD5-18 IGHD5-24 IGHD5-5 IGHD5OR15-5A
IGHD5OR15-5B IGHD6-13 IGHD6-19 IGHD6-25 IGHD6-6 IGHD7-27 IGHV1OR16-2 IGHVII-1-1 IGHVII-15-1 IGHVII-26-2 IGHVII-46-1 IGHVII-49-1 IGHVII-53-1 IGHVII-62-1 IGHVII-65-1 IGHVII-67-1 IGHVIII-22-2 IGHVIII-25-1 IGHVIII-26-1 IGHVIII-47-1 IGHVIII-5-1 IGHVIII-5-2 IGHVIII-67-2 IGHVIII-82 IGHVIV-44-1
IGKV1-22 IGKV1-35 IGKV2-19 IGKV2-38 IGKV2D-19 IGKV2D-36 IGKV3-34 IGLV3-30 IGLV3-31 IGLVI-42 IGLVIV-66-1 IGLVVI-22-1 KB-1582A10.2 KRT18P53 KRTAP19-10P KRTAP19-11P KRTAP19-9P KRTAP20-4 KRTAP9-10P KRTAP9-11P KSR1P1 LL22NC03-23C6.15 LL22NC03-84E4.8 MED13P1 MICG
MOB1AP2 MRPS18BP1 MTCO1P56 MTCO2P32 MTCO3P46 MTND1P1 MTND2P3 MTND3P3 MTND6P1 NMTRS-TGA3-1 NUP210P2 OFD1P13Y OFD1P16Y OFD1P9Y OR2AD1P OR2AS2P OR2B4P OR4M2 OR5T1 OR5T2 OR5T3 OR8I4P PGBD4P5 PRAMEF28P PRAMEF35P
PRYP2 RAB9AP2 RAB9AP5 RBBP4P6 RBMY2KP RBMY3AP REXO1L5P REXO1L9P RP1-197O17.3 RP1-300I2.3 RP1-37N7.7 RP1-66C13.1 RP1-66C13.2 RP1-81D8.6 RP1-85D24.4 RP1-91N13.1 RP11-105L10.1 RP11-108F14.1 RP11-110F24.1 RP11-118E9.1 RP11-12K11.1 RP11-1437A8.2 RP11-1437A8.7 RP11-144A16.5 RP11-145M9.2
